Organism: Homo sapiens
Source: Harmonizome dataset TargetScan Predicted Nonconserved microRNA Targets
Set type: microRNA
Association: target gene-microRNA associations predicted using nonconserved miRNA seed sequences
Measurement: association by computational motif search

Genes (347):
NR2E3, ZIM3, ATP12A, WWP2, AUNIP, C18orf32, STARD8, MRPL24, LMOD3, CERCAM, TRDN, C2CD4A, ITSN2, AGTPBP1, RPL17-C18orf32, FGL2, SUSD1, AGFG1, CNTNAP3, RBM34, GPATCH2, MAP10, REEP5, TGM2, CNRIP1,
KAZN, MCHR2, MMAA, FIGNL1, CNTNAP3B, VPS53, SGMS1, LIN7B, DUSP18, SFR1, TM2D2, SLC12A3, CHP2, RNF11, PTH, ABT1, PNPLA4, MMP3, SDC2, SPACA4, CXCL6, BCL2L15, RCCD1, MIOS, OLIG1,
GLO1, GBP3, ZSCAN26, CYP2U1, GABRA1, COMMD6, GNB4, ABCG2, GNPTAB, SZT2, KLHL2, NR2C2AP, XIRP2, MRPL43, NMUR2, SLC2A2, NIPA1, DLEC1, RNASEL, FKBP5, STOM, MYO5C, BBIP1, AP4S1, SLC11A1,
LTV1, PNPO, TMEM138, CLEC4D, ADAMTSL5, DPY19L3, MUC17, C9orf72, SCLT1, COX8C, ADAT2, MPZL2, SERF1B, PPP2R1B, BTN3A1, CLEC12B, SERF1A, MTPAP, SYT16, LSM5, GCA, TMEM192, VCPKMT, AGGF1, RPGR,
CAMK2N1, GPCPD1, CEP70, PIGM, VWA8, ZNF74, CTAGE9, EPHA5, PSG3, C3orf52, VSX1, FNBP1L, KRT23, CTSS, CASP8, SYT10, CTAGE4, PXDN, CYP4V2, ENSA, NXF1, MED17, RNH1, ERAP1, PEX16,
ZNF239, ZBTB38, MYOZ2, GALNT3, DPYD, SDHAF2, TRIM22, ZKSCAN4, FBXL22, KLK7, CNTN3, HIP1R, ESR1, CLXN, MSTO1, CTAGE6, GINS4, LONP2, RD3, TRIM55, ALG6, GNPDA2, SRGAP2, PAG1, PKHD1,
PDZD11, CTSK, BCL10, MYO10, TBC1D8B, F2RL3, IFIT5, UFD1, C1orf52, CCP110, FAM53A, C8orf34, SCARA5, APRG1, ANTXR1, ANGEL2, LRRC10, NPHP3, NFE2L1, RPS6KA5, OLFM3, CAAP1, SENP1, CCDC137, AADAC,
UTS2B, GOLM1, KRT76, ESS2, APBB2, ABCA10, NLRP3, GGCX, RFXAP, SCCPDH, C21orf58, PDE1B, AHCTF1, ABHD15, ZFP3, EIF5A2, HTR5A, PCDHA2, PCDHA3, P2RY6, PCDHA1, PCDHA6, PCDHA4, APOBEC4, PCDHA5,
PON2, USP47, PCDHA8, PCDHA7, PCDHA9, MAGI3, SART1, PCDHAC2, SOD2, PDGFD, KCNH8, PF4V1, PCDHA12, TEX56P, PCDHA13, PCDHA11, LIAS, PCDHA10, MSR1, CYBRD1, SPECC1, EDA2R, PCDHAC1, RSAD2, AGTR2,
BDH1, SUGP2, ZNF566, FBXO31, PUDP, MRGPRX3, MS4A10, ZNF445, CSDE1, PRRG4, AGA, HNF4G, TMEM154, CPNE1, FIBIN, C6orf141, SPIDR, NSD2, COA5, IHO1, MAN1C1, KANSL1L, KIAA0319, PCDH15, ATP8B1,
FAM218A, GMEB1, LAMP1, C16orf89, SMAD1, PLEKHG7, ITPRID2, SLC35F5, GPR82, BRWD1, SHTN1, DORIP1, LOC100130705, S1PR2, PELO, STK11IP, EIF2S1, GPR26, DCUN1D5, PLIN1, ETV5, ADHFE1, NPL, ANKRD28, FAM110C,
TMEM220, TCEAL7, EYA4, DHRS12, NFATC2IP, SAMD9L, PAF1, NAPEPLD, MMP23B, ABRA, RASSF6, CLSTN1, H2AJ, ARL13B, THEM4, SLK, OR7D2, SEMA4D, RNASEH2B, USP9X, C3orf38, TTR, CHRNA7, STBD1, AOPEP,
ASAH1, CAPN14, HRH4, IFNAR2, GJA1, HRH2, PKMYT1, TRAF4, CMTR2, SLC66A1LP, KMT5B, TNFRSF10B, MLC1, DMP1, DRAM2, NPM1, CHRFAM7A, UCP3, ANKRD10, PPP3CA, PWWP3B, SCN2B, HESX1, FAM177A1, C11orf58,
ARSL, MOG, ATMIN, CCT5, UBE2B, CYP4F3, SLTM, RAB11A, UBE3A, HARS1, TMEM267, RUFY2, IPO8, GPKOW, FEZ2, NFATC4, MRNIP, RBBP7, FCMR, MVK, NETO2, SLC35E2A

Set: hsa-miR-519d
Link: http://www.targetscan.org/cgi-bin/targetscan/vert_70/targetscan.cgi?mirg=hsa-miR-519d
